GO term: chylomicron remnant
Species: Bos taurus
Database: Gene Ontology annotations
Description: A lipoprotein particle that is derived from a mature chylomicron particle by the removal of triglycerides from the chylomicron core by lipoprotein lipase and the subsequent loss of surface components. It characteristically contains apolipoprotein E (APOE) and is cleared from the blood by the liver.
Identifier: GO:0034360
Parent terms: is a chylomicron
Aspect: cellular component
Evidence codes: IEA electronic annotation

Genes annotated directly (1):
- APOE (apolipoprotein E): part of, IEA
